Organism: Drosophila melanogaster
Source: Gene Ontology annotations
Aspect: biological process
Evidence codes: IDA direct assay; IGI genetic interaction; IMP mutant phenotype

Genes annotated directly (6):
- CG2145 (uncharacterized protein): involved in, IMP (part of negative regulation of lipid catabolic process) PMID:37803019
- EndoU (Endoribonuclease U-specific): involved in, IGI with CG2145 (part of negative regulation of lipid catabolic process) PMID:37803019
- HBS1 (HBS1): involved in, IMP PMID:26124316
- pelo (pelota): involved in, IMP PMID:26124316
- piwi (P-element induced wimpy testis): involved in, IMP PMID:11864605
- pum (pumilio): involved in, IDA PMID:22345517

Further genes annotated to more specific terms (186):
AGO1 AGO2 AGO3 armi Ars2 asRNA:CR46194 Atx2 aub bel blanks Cbp20 Cbp80 Ccdc85 Cdk12 CG6701 CRIF Cul3 Cyp40 DCP1 DCP2 Dcr-1 Dcr-2 Dora EloB EloC
Gas41 Ge-1 gw heca Helz Hsc70-3 Hsc70-4 jub krimp lncRNA:CR31044 lncRNA:CR43626 lncRNA:CR43651 lncRNA:CR43857 lncRNA:CR44206 lncRNA:CR44504 lncRNA:CR45345 lncRNA:CR45361 lncRNA:CR45916 lncRNA:CR45918 lncRNA:CR45919 lncRNA:CR45920 lncRNA:CR46004 lncRNA:let7C lncRNA:marge me31B
mir-1 mir-10 mir-100 mir-1000 mir-1003 mir-1006 mir-1010 mir-1011 mir-1014 mir-1017 mir-10404-1 mir-10404-2 mir-10404-3 mir-10404-4 mir-10404-5 mir-11 mir-12 mir-124 mir-125 mir-133 mir-137 mir-13a mir-13b-1 mir-13b-2 mir-14
mir-184 mir-190 mir-193 mir-210 mir-219 mir-2494 mir-252 mir-263b mir-274 mir-275 mir-276a mir-276b mir-277 mir-278 mir-279 mir-280 mir-281-1 mir-281-2 mir-282 mir-283 mir-284 mir-285 mir-286 mir-287 mir-288
mir-289 mir-2a-1 mir-2a-2 mir-2b-1 mir-2b-2 mir-2c mir-3 mir-304 mir-305 mir-306 mir-307a mir-308 mir-309 mir-310 mir-311 mir-312 mir-313 mir-314 mir-315 mir-316 mir-317 mir-318 mir-31a mir-31b mir-33
mir-34 mir-375 mir-4 mir-5 mir-6-1 mir-6-2 mir-6-3 mir-7 mir-79 mir-8 mir-87 mir-927 mir-929 mir-92a mir-92b mir-932 mir-956 mir-958 mir-959 mir-960 mir-961 mir-962 mir-964 mir-965 mir-969
mir-980 mir-981 mir-983-1 mir-983-2 mir-987 mir-988 mir-993 mir-995 mir-996 mir-998 mir-999 mir-9a mir-9b mir-9c mir-ban mir-bft mir-iab-4 mir-iab-8 mir-let7 Mov10 pasha pcm ppk29 qin Rm62
sisRNA:1 smg spn-E Taf11 tapas tej Tis11 trsn twin UbcE2M vig

GO term: post-transcriptional gene silencing
The inactivation of gene expression that occurs after transcription.
Identifier: GO:0016441
Synonyms: posttranscriptional gene silencing; PTGS
Parent terms: is a post-transcriptional regulation of gene expression; is a negative regulation of gene expression
Child terms with annotated genes: regulatory ncRNA-mediated post-transcriptional gene silencing (181); global gene silencing by mRNA cleavage (3); target-directed miRNA degradation (6)
